Structure: M.vrpaapa nucleus
Species: Caenorhabditis elegans
Database: Alliance of Genome Resources curated wild-type expression
Description: nucleus of pedigree M.vrpaapa
Identifier: WBbt:0002236
Parent terms: is a continuant; is a nucleus; is a Nucleus; part of M.vrpaapa

Genes expressed here (1):
- sem-2 (Transcription factor sem-2): (Nematoda Life Stage, in situ reporter) PMID:21307099
